Organism: Mus musculus
Source: Gene Ontology annotations
Aspect: biological process
Evidence codes: IBA biological aspect of ancestor; IDA direct assay; IEA electronic annotation; IGI genetic interaction; IMP mutant phenotype; ISO sequence orthology; ISS sequence or structural similarity

Genes annotated directly (18):
- Bmp4 (bone morphogenetic protein 4): involved in, IEA; ISO
- Csf2 (colony stimulating factor 2 (granulocyte-macrophage)): acts upstream of or within, IDA PMID:19109256
- Fasn (fatty acid synthase): involved in, IMP (occurs in bone marrow) PMID:25565205
- Gmpr2 (guanosine monophosphate reductase 2): acts upstream of or within, ISO PMID:12669231
- Ifi207 (interferon activated gene 207): involved in, ISO
- Il3 (interleukin 3): acts upstream of or within, IGI with Il3ra PMID:19109256
- Il31ra (interleukin 31 receptor A): involved in, ISS; IEA
- Il3ra (interleukin 3 receptor, alpha chain): acts upstream of or within, IGI with Il3 PMID:19109256
- Jun (Jun proto-oncogene, AP-1 transcription factor subunit): acts upstream of or within, IMP (occurs in bone marrow; results in acquisition of features of monocyte) PMID:18326819
- Med1 (mediator complex subunit 1): acts upstream of or within, IMP (occurs in Tl24 vertebral cartilage condensation; results in acquisition of features of yolk sac hematopoietic stem cell) PMID:16324150
- Mef2c (myocyte enhancer factor 2C): acts upstream of or within, IMP (occurs in bone marrow; results in acquisition of features of monocyte) PMID:18326819
- Myh9 (myosin, heavy polypeptide 9, non-muscle): involved in, ISS; IEA
- Pir (pirin): acts upstream of or within, ISO PMID:20010624 | involved in, IBA
- Pparg (peroxisome proliferator activated receptor gamma): involved in, ISO
- Rxra (retinoid X receptor alpha): involved in, IEA; ISO
- Sp3 (trans-acting transcription factor 3): acts upstream of or within, IMP PMID:12676787
- Thoc5 (THO complex 5): involved in, ISS; ISO
- Vegfa (vascular endothelial growth factor A): involved in, ISS; IEA; ISO

GO term: monocyte differentiation
The process in which a relatively unspecialized myeloid precursor cell acquires the specialized features of a monocyte.
Identifier: GO:0030224
Synonyms: monocyte cell differentiation
Parent terms: is a myeloid leukocyte differentiation; is a mononuclear cell differentiation
